Transcription factor: OLIG2 (oligodendrocyte transcription factor 2)
Species: Homo sapiens
Database: ChEA3 tissue library, skin
Content: genes co-expressed with the factor in samples of this tissue

Co-expressed genes (300):
CTD-2501O3.2, OR5AC4P, RP11-640A1.4, HLA-S, AP000567.27, RP11-109E12.4, SIGLEC21P, RP11-118M12.2, SNAPC5P1, IGHVIII-20-2, RP11-955H22.4, MTND5P4, OR4A2P, AC005178.1, RP11-505P4.5, OR51A9P, MTND1P5, CLUHP8, OR2B8, CTD-2027G2.1, ADAM24P, DEFB113, CHMP1AP1, RP11-776A13.2, RP11-44N17.2,
RP11-690C23.5, RP11-539D10.2, RP11-495P10.4, FTH1P27, RP11-503I22.2, DUX4L33, OR8A1, TEKTL1, RESP18, ADIG, FAM27E2, AC103564.6, OR4H12P, OR5AC1, SERPINA2, RBMXL2, GUCY2GP, ENO1P2, DUX4L17, HMGB3P13, SLC6A18, RP11-536C10.19, VN1R5, RP11-179D22.1, TM4SF5,
SLC9B1P4, WIZP1, RP11-242C24.3, OR52I1, FSCB, SPATA31D2P, OR2T2, PTCHD3P2, CICP18, CEACAM16, UROC1, FIGLA, RP11-452K20.1, CICP19, OR51C4P, RP13-726E6.2, RP11-698E18.1, SNX18P24, ALLC, FAM90A8, RP11-77B22.1, CYP11B1, POLR3KP2, RP13-395E19.4, ACTL7B,
C20orf202, TARDBPP1, EIF4BP4, RP11-25D10.2, RPS7P2, RBPJL, GNAT3, HAPLN2, CORO7-PAM16, OR10AD1, RP11-182E14.1, RP11-719L21.1, OR6C68, CH507-254M2.5, RP11-757O6.4, RARRES2P11, OR7E87P, SLC7A15P, RP11-74K11.1, TBXT, GPR31, BTNL3, NECAP1P1, RP11-857B24.2, AC092568.1,
COL6A4P2, HMGCLL1, SPATA31D3, DMRTC1B, DUX4L19, SLC22A24, FAM177A1P1, CLUHP10, IL27, GPC5, THAP12P8, RP11-613H2.1, MTND5P8, OR7E108P, RAD23BP2, CR848007.5, GAB4, HMGB3P32, GAD2, RP11-281P11.1, RP11-807E13.3, PGBP, RPS3AP35, TEX101, FAM30C,
PABPC1P13, MTND1P26, LMX1A, ACTR3BP6, TSEN15P3, AC087499.7, RP4-810F7.1, ELOCP30, DEFB106A, RP11-554D14.4, RPL12P45, RP1-127L4.10, OR7A3P, OR4A10P, CH17-13I23.2, RP5-967N21.2, RP4-551E13.2, OR10T2, AC023347.2, RP11-111G20.3, RP11-97F8.1, CCT8L1P, RP11-810P12.6, UBE2DNL, RP11-98P2.1,
RP11-164N20.2, RP4-657M3.2, RP11-434D2.8, AC009969.1, OR4A41P, RP11-359P18.8, FTLP18, FECHP1, CTB-60E11.12, AC097499.2, RP13-177J6.3, RP1-90J4.2, MTND2P3, RP11-12D5.2, AC010141.4, OR5K4, PNLIPRP2, KRT18P50, CHAT, PLA2G12AP2, GXYLT1P2, KB-226F1.5, RP11-137P24.5, MARK2P15, RP11-583F24.4,
RP11-61G24.1, BMP15, OR52P2P, FRG2GP, FAT1P1, DEFB126, GSTA6P, CCR12P, CICP16, SDR42E1P5, OR4N2, SPATA31A6, CTD-2151A2.3, AC152010.1, RPL7P3, IGLL3P, RP11-323I14__A.1, MTND5P40, RP11-338C15.2, SNRPGP1, OR52B1P, MSGN1, OR4A47, OR9I3P, VN1R6P,
ADAM21P1, FLYWCH1P1, OR1G1, RP11-585F1.8, TULP3P1, AC127383.1, RP11-432M8.11, CEACAMP4, CCDC42, RP11-460B17.1, RP11-691F15.1, OR3A3, FKBP4P7, MTND1P6, SULT1D1P, SPINT3, AVPR1B, TSPY5P, RP11-131M6.1, OR10R2, OR1B1, RP11-501M7.1, C16orf90, IL4, RP11-757O6.7,
GXYLT1P6, OR7E116P, KRT18P2, RBMY1J, RP11-38O14.5, GAPDHP54, GFRA4, PGLYRP2, OR4F7P, RGS21, RP1-139D8.6, TRAV1-1, NXPE2, OR2AP1, OR2A4, DOCK11P1, IGHV7-81, AC104698.2, KRT18P48, RP11-62G11.1, APOC2, ADAM3B, PAX2, H2AB1, CYP2AB1P,
MCF2L, TOPORSLP, MEIKIN, OPTC, RP11-17M15.2, KRT8P42, PHB1P2, NLRP2B, VN2R3P, BOD1L2, RP11-598D12.4, CT476828.20, ARL2BPP4, HNRNPA3P2, GAPDHP52, ACSM5P1, KRT8P46, GARIN5B, RP11-402P6.13, OR2F1, RTEL1P1, CROCCP1, VDAC1P9, PPP1R26P4, C5orf67,
RBPJP2, DUX4L18, RP11-511I11.2, IGLCOR22-1, VWC2L, CTC-507E2.2, IGBP1P3, RP11-1E11.1, RP11-846F4.11, AC006987.6, OR6C3, HDGFL1, CYP2G1P, DUX4L34, RP11-126O22.8, CROCC, BPIFA3, TRIM43, RAX, CTD-2302E22.1, RP11-72K17.1, NPM2, SNX18P2, CICP3, RP1-85D24.1
